Marfan Syndrome
Homo sapiens, Enrichr library DisGeNET

Set type: genes associated with a disease
Resource: https://www.disgenet.org

Genes (72):
- ACTA2 (actin alpha 2, smooth muscle)
- ADAMTSL4 (ADAMTS like 4)
- AGT (angiotensinogen)
- AGTR1 (angiotensin II receptor type 1)
- ANGPT2 (angiopoietin 2)
- ATM (ATM serine/threonine kinase)
- BGLAP (bone gamma-carboxyglutamate protein)
- BGN (biglycan)
- CAT (catalase)
- CD34 (CD34 molecule)
- CD44 (CD44 molecule (IN blood group))
- COL1A1 (collagen type I alpha 1 chain)
- COL1A2 (collagen type I alpha 2 chain)
- COL2A1 (collagen type II alpha 1 chain)
- COL3A1 (collagen type III alpha 1 chain)
- DCN (decorin)
- EFEMP2 (EGF-like fibulin extracellular matrix protein 2)
- EGF (epidermal growth factor)
- ELN (elastin)
- FBLN5 (fibulin 5)
- FBN1 (fibrillin 1)
- FBN2 (fibrillin 2)
- FLNA (filamin A)
- FOXE3 (forkhead box E3)
- FXN (frataxin)
- HCN4 (hyperpolarization activated cyclic nucleotide gated potassium channel 4)
- KCNQ1 (potassium voltage-gated channel subfamily Q member 1)
- LAMC1 (laminin subunit gamma 1)
- LOX (lysyl oxidase)
- LRP1 (LDL receptor related protein 1)
- LTBP2 (latent transforming growth factor beta binding protein 2)
- MARK2 (microtubule affinity regulating kinase 2)
- MAT2A (methionine adenosyltransferase 2A)
- MFAP1 (microfibril associated protein 1)
- MFAP5 (microfibril associated protein 5)
- MMP12 (matrix metallopeptidase 12)
- MMP14 (matrix metallopeptidase 14)
- MMP2 (matrix metallopeptidase 2)
- MMP9 (matrix metallopeptidase 9)
- MMRN1 (multimerin 1)
- MTHFR (methylenetetrahydrofolate reductase)
- MUS81 (MUS81 structure-specific endonuclease subunit)
- MYBPC3 (myosin binding protein C3)
- MYH11 (myosin heavy chain 11)
- MYLK (myosin light chain kinase)
- NOS2 (nitric oxide synthase 2)
- NOTCH1 (notch receptor 1)
- NOTCH3 (notch receptor 3)
- P3H2 (prolyl 3-hydroxylase 2)
- PART1 (prostate androgen-regulated transcript 1)
- PGR-AS1 (PGR antisense RNA 1)
- PKD1 (polycystin 1, transient receptor potential channel interacting)
- PPARG (peroxisome proliferator activated receptor gamma)
- PRKG1 (protein kinase cGMP-dependent 1)
- SIGLEC7 (sialic acid binding Ig like lectin 7)
- SLC2A10 (solute carrier family 2 member 10)
- SLC33A1 (solute carrier family 33 member 1)
- SMAD2 (SMAD family member 2)
- SMAD3 (SMAD family member 3)
- SOD1 (superoxide dismutase 1)
- SOD2 (superoxide dismutase 2)
- SULT1E1 (sulfotransferase family 1E member 1)
- TGFB1 (transforming growth factor beta 1)
- TGFB2 (transforming growth factor beta 2)
- TGFB3 (transforming growth factor beta 3)
- TGFBR1 (transforming growth factor beta receptor 1)
- TGFBR2 (transforming growth factor beta receptor 2)
- THBS1 (thrombospondin 1)
- TIMP2 (TIMP metallopeptidase inhibitor 2)
- TIMP3 (TIMP metallopeptidase inhibitor 3)
- VEGFA (vascular endothelial growth factor A)
- VPS51 (VPS51 subunit of GARP complex)
